Organism: Mus musculus
Source: Mouse Genome Informatics, Mammalian Phenotype annotations of single-gene genotypes

Genes whose perturbation gives this phenotype (1):
- Nkx3-1 (NK3 homeobox 1): Nkx3-1<tm1Hha>/Nkx3-1<tm1Hha> PMID:10906459

Phenotype: narrow salivary ducts
reduced diameter of the tubular canals that carry saliva
Identifier: MP:0000620
Parent terms: is a abnormal salivary gland duct morphology
